GO term: response to angiotensin
Species: Mus musculus
Database: Gene Ontology annotations
Description: Any process that results in a change in state or activity of a cell or an organism (in terms of movement, secretion, enzyme production, gene expression, etc.) as a result of an angiotensin stimulus. Angiotensin is any of three physiologically active peptides (angiotensin II, III, or IV) processed from angiotensinogen.
Identifier: GO:1990776
Parent terms: is a response to peptide hormone
Child terms with annotated genes: cellular response to angiotensin (41)
Aspect: biological process
Evidence codes: IEA electronic annotation; IGI genetic interaction; IMP mutant phenotype; ISO sequence orthology

Genes annotated directly (13):
- Adora2b (adenosine A2b receptor): involved in, ISO
- Agt (angiotensinogen): acts upstream of, ISO
- Capn1 (calpain 1): involved in, ISO
- Col3a1 (collagen, type III, alpha 1): involved in, IMP (part of aorta development) PMID:23630948
- Comt (catechol-O-methyltransferase): acts upstream of or within, IMP PMID:22169008
- Fam3a (FAM3 metabolism regulating signaling molecule A): acts upstream of or within, IMP PMID:32279581
- Josd2 (Josephin domain containing 2): acts upstream of or within, IMP PMID:39195964
- Lrrc25 (leucine rich repeat containing 25): acts upstream of or within, IMP PMID:30340835
- Prkcb (protein kinase C, beta): involved in, ISO
- Prkcg (protein kinase C, gamma): involved in, ISO; IEA
- Rock1 (Rho-associated coiled-coil containing protein kinase 1): involved in, IGI with Rock2 (occurs in embryonic fibroblast; regulates protein kinase activity) PMID:28679962; IEA
- Rock2 (Rho-associated coiled-coil containing protein kinase 2): involved in, IGI with Rock1 (occurs in embryonic fibroblast; regulates protein kinase activity) PMID:28679962; IEA
- Smad3 (SMAD family member 3): acts upstream of, ISO

Genes annotated directly: involved in, IEA (6):
- Kl (klotho)
- Map3k7 (mitogen-activated protein kinase kinase kinase 7)
- Ptpn1 (protein tyrosine phosphatase, non-receptor type 1)
- Iqgap1 (IQ motif containing GTPase activating protein 1)
- Agtr1a (angiotensin II receptor, type 1a)
- Cybb (cytochrome b-245, beta polypeptide)

Further genes annotated to more specific terms (37):
- Ace (angiotensin I converting enzyme)
- Actn2 (actinin alpha 2)
- Agtr1b (angiotensin II receptor, type 1b)
- Agtr2 (angiotensin II receptor, type 2)
- Agtrap (angiotensin II, type I receptor-associated protein)
- Ahcyl1 (S-adenosylhomocysteine hydrolase-like 1)
- Ang2 (angiogenin, ribonuclease A family, member 2)
- Ca2 (carbonic anhydrase 2)
- Camk2a (calcium/calmodulin-dependent protein kinase II alpha)
- Cav1 (caveolin 1, caveolae protein)
- Cdc6 (cell division cycle 6)
- Cyba (cytochrome b-245, alpha polypeptide)
- Ddr2 (discoidin domain receptor family, member 2)
- Fam114a1 (family with sequence similarity 114, member A1)
- Fbxw7as1 (F-box and WD-40 domain protein 7 antisense transcript 1)
- Hsf1 (heat shock factor 1)
- Inhba (inhibin beta-A)
- Kdm6a (lysine (K)-specific demethylase 6A)
- Mas1 (MAS1 proto-oncogene, G protein-coupled receptor)
- Mrgprh (MAS-related GPR, member H)
- Nfe2l2 (nuclear factor, erythroid derived 2, like 2)
- Nfkb1 (nuclear factor of kappa light polypeptide gene enhancer in B cells 1, p105)
- Nono (non-POU-domain-containing, octamer binding protein)
- Nppa (natriuretic peptide type A)
- Nr3c2 (nuclear receptor subfamily 3, group C, member 2)
- Prkcd (protein kinase C, delta)
- Prkd1 (protein kinase D1)
- Rac1 (Rac family small GTPase 1)
- Rap1gds1 (RAP1, GTP-GDP dissociation stimulator 1)
- Rbfox2 (RNA binding protein, fox-1 homolog (C. elegans) 2)
- Rela (Rela proto-oncogene, NFKB subunit)
- Ren1 (renin 1 structural)
- Ren2 (renin 2 tandem duplication of Ren1)
- Sirt6 (sirtuin 6)
- Slc26a6 (solute carrier family 26, member 6)
- Slc30a10 (solute carrier family 30, member 10)
- Src (src proto-oncogene, non-receptor tyrosine kinase)
